regulation of heart looping
Sus scrofa, Gene Ontology annotations

Any process that modulates the frequency, rate or extent of heart looping.

Identifier: GO:1901207
Synonyms: regulation of cardiac looping
Parent terms: is a regulation of morphogenesis of an epithelium
Regulates: regulates heart looping
Aspect: biological process
Evidence codes: IBA biological aspect of ancestor

Genes annotated directly (1):
- RNF207 (ring finger protein 207): involved in, IBA
